Diacronema lutheri: curated Gene Ontology annotations
Source: UniProt-GOA
Evidence codes: IDA direct assay

long-chain fatty acid biosynthetic process (biological process, GO:0042759)
- Plesd1 (Acyl-lipid (7-3)-desaturase): involved in, IDA PMID:14572666

unsaturated fatty acid biosynthetic process (biological process, GO:0006636)
- Plesd1: involved in, IDA PMID:14572666

oxidoreductase activity, acting on paired donors, with oxidation of a pair of donors resulting in the reduction of molecular oxygen to two molecules of water (molecular function, GO:0016717)
- Plesd1: enables, IDA PMID:14572666
